# HCC827 LUNG

Organism: Homo sapiens
Source: Enrichr library Cancer Cell Line Encyclopedia
Set type: genes highly expressed in a cancer cell line relative to other lines
Resource: https://portals.broadinstitute.org/ccle/home

Genes (52):
EDN2, MUC16, BTC, SLAMF7, LOC100507429, TBC1D30, NRK, TMPRSS11E, TBK1, LOC100506428, JCAD, PGK1, MRPS17, NR5A2, SEC61G, ADTRP, SYT16, DSCAML1, CCT6A, ALOXE3, TRPV1, SPATA4, CLCF1, WFDC3, UBE2W,
VXN, MRPS28, TNFRSF9, EGFR, BRDT, PIP4K2C, ALPK3, SHOC1, SFTA2, CDK4, AZIN1, LANCL2, DNAAF11, TLL1, PLCZ1, KCNQ3, OS9, SLCO2A1, ANKRD13C, CCDC148, CHCHD2, ATP6V1C1, APOL1, ELOC, STK31,
CSPP1, GNS
